microRNA set: KDM5B
Species: Homo sapiens
Database: miEAA, TransmiR Transcription factors precursor

microRNAs (1110):
hsa-mir-4458, hsa-mir-548s, hsa-mir-4688, hsa-mir-4749, hsa-mir-8077, hsa-mir-4706, hsa-mir-548ar, hsa-mir-6859-3, hsa-mir-3115, hsa-mir-2861, hsa-mir-1910, hsa-mir-3194, hsa-mir-2110, hsa-mir-1302-2, hsa-mir-548j, hsa-mir-1289-1, hsa-mir-193a, hsa-mir-581, hsa-mir-6090, hsa-mir-5689, hsa-mir-4779, hsa-mir-6133, hsa-mir-589, hsa-mir-4281, hsa-mir-5706,
hsa-mir-451b, hsa-mir-145, hsa-mir-1470, hsa-mir-1304, hsa-mir-1276, hsa-mir-4287, hsa-mir-92a-1, hsa-mir-320e, hsa-mir-3198-2, hsa-mir-6742, hsa-mir-3622b, hsa-mir-548an, hsa-mir-1207, hsa-mir-6889, hsa-mir-4747, hsa-mir-298, hsa-mir-3183, hsa-mir-105-1, hsa-mir-5584, hsa-mir-10525, hsa-mir-101-2, hsa-mir-941-1, hsa-mir-545, hsa-mir-4787, hsa-mir-6796,
hsa-mir-941-3, hsa-mir-551b, hsa-mir-4295, hsa-mir-5682, hsa-mir-640, hsa-mir-4784, hsa-mir-3153, hsa-mir-7856, hsa-mir-1248, hsa-mir-556, hsa-mir-1271, hsa-mir-4492, hsa-mir-23b, hsa-mir-3128, hsa-mir-147b, hsa-mir-3942, hsa-mir-6793, hsa-mir-455, hsa-mir-6786, hsa-mir-544b, hsa-mir-553, hsa-mir-635, hsa-mir-6752, hsa-mir-548ac, hsa-mir-1307,
hsa-mir-6850, hsa-mir-6848, hsa-mir-5708, hsa-mir-378i, hsa-mir-6814, hsa-mir-5684, hsa-mir-4785, hsa-mir-760, hsa-mir-759, hsa-mir-5006, hsa-mir-5688, hsa-mir-4737, hsa-mir-3180-4, hsa-mir-4647, hsa-mir-1281, hsa-mir-4732, hsa-mir-1233-2, hsa-mir-450a-2, hsa-mir-8070, hsa-mir-3179-3, hsa-mir-6879, hsa-mir-3622a, hsa-mir-362, hsa-mir-6784, hsa-mir-628,
hsa-mir-9-1, hsa-mir-4274, hsa-mir-6871, hsa-mir-6789, hsa-mir-3916, hsa-mir-6880, hsa-mir-6797, hsa-mir-5703, hsa-mir-5581, hsa-mir-3130-2, hsa-mir-3922, hsa-mir-3913-2, hsa-mir-4467, hsa-mir-4453, hsa-mir-6716, hsa-mir-6808, hsa-mir-7-1, hsa-mir-4664, hsa-mir-3143, hsa-mir-632, hsa-mir-1184-2, hsa-mir-576, hsa-mir-342, hsa-mir-1302-10, hsa-mir-2355,
hsa-mir-6781, hsa-mir-4267, hsa-mir-3134, hsa-mir-3684, hsa-mir-374b, hsa-mir-1226, hsa-mir-4642, hsa-mir-12119, hsa-mir-196a-1, hsa-mir-4683, hsa-mir-609, hsa-mir-4320, hsa-mir-3619, hsa-mir-6089-2, hsa-mir-548o-2, hsa-mir-5699, hsa-mir-6726, hsa-mir-767, hsa-mir-181d, hsa-mir-6830, hsa-mir-1537, hsa-mir-98, hsa-mir-4710, hsa-mir-6853, hsa-mir-200c,
hsa-mir-4308, hsa-mir-301a, hsa-mir-4644, hsa-mir-378d-2, hsa-mir-548c, hsa-mir-2276, hsa-mir-3179-2, hsa-mir-3663, hsa-mir-129-2, hsa-mir-4447, hsa-mir-1282, hsa-mir-4754, hsa-mir-6877, hsa-mir-3943, hsa-mir-4518, hsa-mir-583, hsa-mir-320a, hsa-mir-1255b-2, hsa-mir-658, hsa-mir-6886, hsa-mir-6739, hsa-mir-374a, hsa-mir-5582, hsa-mir-219a-1, hsa-let-7b,
hsa-mir-10395, hsa-mir-345, hsa-mir-6731, hsa-mir-6827, hsa-mir-5692b, hsa-mir-6820, hsa-mir-505, hsa-mir-3654, hsa-mir-3121, hsa-mir-107, hsa-mir-24-1, hsa-mir-4452, hsa-mir-4744, hsa-mir-1244-1, hsa-mir-3912, hsa-mir-554, hsa-mir-548at, hsa-mir-3605, hsa-mir-1277, hsa-mir-6773, hsa-mir-6505, hsa-mir-7847, hsa-mir-3188, hsa-mir-623, hsa-mir-3184,
hsa-mir-671, hsa-mir-887, hsa-mir-12136, hsa-mir-4756, hsa-mir-146b, hsa-mir-3671, hsa-mir-938, hsa-mir-4681, hsa-mir-12130, hsa-mir-4651, hsa-mir-301b, hsa-mir-6132, hsa-mir-6779, hsa-mir-1206, hsa-mir-4741, hsa-mir-5090, hsa-mir-4775, hsa-mir-7114, hsa-mir-6780a, hsa-mir-1180, hsa-mir-6751, hsa-mir-6836, hsa-mir-454, hsa-mir-10522, hsa-mir-502,
hsa-mir-4523, hsa-mir-6800, hsa-mir-4753, hsa-mir-1293, hsa-mir-5003, hsa-mir-3944, hsa-mir-3978, hsa-mir-661, hsa-mir-7973-2, hsa-mir-3181, hsa-mir-6763, hsa-mir-126, hsa-mir-6500, hsa-mir-4473, hsa-mir-1539, hsa-mir-4757, hsa-mir-320b-1, hsa-mir-4666a, hsa-mir-4695, hsa-mir-4517, hsa-mir-4443, hsa-mir-4513, hsa-mir-6893, hsa-mir-3675, hsa-mir-1287,
hsa-mir-6825, hsa-mir-939, hsa-mir-1301, hsa-mir-6125, hsa-mir-7113, hsa-mir-4438, hsa-mir-3692, hsa-mir-3155a, hsa-mir-9-3, hsa-mir-548v, hsa-mir-1322, hsa-mir-6165, hsa-mir-6799, hsa-mir-3679, hsa-mir-5687, hsa-mir-3646, hsa-mir-1184-3, hsa-mir-6846, hsa-mir-503, hsa-mir-6073, hsa-mir-3661, hsa-mir-578, hsa-mir-6749, hsa-mir-12118, hsa-mir-324,
hsa-mir-639, hsa-mir-188, hsa-mir-11399, hsa-mir-6767, hsa-mir-196b, hsa-mir-1285-1, hsa-mir-6729, hsa-mir-3174, hsa-mir-4442, hsa-mir-6838, hsa-mir-4782, hsa-mir-425, hsa-mir-7107, hsa-mir-7855, hsa-mir-1290, hsa-mir-449c, hsa-mir-744, hsa-mir-4257, hsa-mir-3064, hsa-mir-1302-3, hsa-mir-6508, hsa-mir-6813, hsa-mir-140, hsa-mir-4727, hsa-mir-548f-3,
hsa-mir-4640, hsa-mir-874, hsa-mir-8064, hsa-mir-4755, hsa-mir-148b, hsa-mir-4285, hsa-mir-3651, hsa-mir-6888, hsa-mir-5010, hsa-mir-499a, hsa-mir-6506, hsa-mir-5009, hsa-mir-5047, hsa-mir-6854, hsa-mir-548t, hsa-mir-521-1, hsa-mir-4707, hsa-mir-603, hsa-mir-4767, hsa-mir-6869, hsa-mir-12114, hsa-mir-618, hsa-mir-3160-1, hsa-mir-6511b-1, hsa-mir-4742,
hsa-mir-4777, hsa-mir-3122, hsa-mir-6771, hsa-mir-934, hsa-mir-1273c, hsa-mir-3146, hsa-let-7e, hsa-mir-567, hsa-mir-626, hsa-mir-4713, hsa-mir-8085, hsa-mir-486-1, hsa-mir-548l, hsa-mir-6856, hsa-mir-7851, hsa-mir-548bb, hsa-mir-4745, hsa-mir-548ay, hsa-mir-4298, hsa-mir-5704, hsa-mir-6089-1, hsa-mir-4508, hsa-mir-873, hsa-mir-6513, hsa-mir-3616,
hsa-mir-625, hsa-mir-3162, hsa-mir-1268b, hsa-mir-424, hsa-mir-551a, hsa-mir-3179-1, hsa-mir-4663, hsa-mir-1306, hsa-mir-1234, hsa-mir-4512, hsa-mir-1228, hsa-mir-647, hsa-mir-4505, hsa-mir-193b, hsa-mir-3140, hsa-mir-7706, hsa-mir-504, hsa-mir-16-1, hsa-mir-4479, hsa-mir-4531, hsa-mir-569, hsa-mir-10a, hsa-mir-3191, hsa-mir-99b, hsa-mir-1182,
hsa-mir-942, hsa-mir-1913, hsa-mir-6842, hsa-mir-6874, hsa-mir-663a, hsa-mir-192, hsa-mir-548n, hsa-mir-762, hsa-mir-6791, hsa-mir-3662, hsa-mir-5587, hsa-mir-5690, hsa-mir-1914, hsa-mir-619, hsa-mir-5089, hsa-mir-375, hsa-mir-4739, hsa-mir-6837, hsa-mir-6811, hsa-mir-597, hsa-mir-7705, hsa-mir-4672, hsa-mir-3185, hsa-mir-6785, hsa-mir-4654,
hsa-mir-3163, hsa-mir-6759, hsa-mir-3686, hsa-mir-4730, hsa-mir-4312, hsa-mir-1199, hsa-mir-3164, hsa-mir-615, hsa-mir-6715b, hsa-mir-3909, hsa-mir-6840, hsa-mir-6817, hsa-mir-3193, hsa-mir-548am, hsa-mir-3131, hsa-mir-7843, hsa-mir-558, hsa-mir-4648, hsa-mir-9898, hsa-mir-4499, hsa-mir-23a, hsa-mir-125b-2, hsa-mir-6758, hsa-mir-4315-2, hsa-mir-761,
hsa-mir-6878, hsa-mir-4763, hsa-mir-4478, hsa-mir-1268a, hsa-mir-1238, hsa-mir-1237, hsa-mir-568, hsa-mir-6077, hsa-mir-7-3, hsa-mir-590, hsa-mir-4669, hsa-mir-1253, hsa-mir-3680-1, hsa-mir-611, hsa-mir-4519, hsa-mir-593, hsa-mir-4687, hsa-mir-588, hsa-mir-4260, hsa-mir-6750, hsa-mir-4721, hsa-mir-5190, hsa-mir-3180-5, hsa-mir-4728, hsa-mir-4716,
hsa-mir-4536-2, hsa-mir-617, hsa-mir-770, hsa-mir-6831, hsa-mir-6798, hsa-mir-607, hsa-mir-1266, hsa-mir-574, hsa-mir-4292, hsa-let-7c, hsa-mir-1343, hsa-mir-3158-1, hsa-mir-5094, hsa-mir-5004, hsa-mir-4700, hsa-mir-4635, hsa-mir-660, hsa-mir-4999, hsa-mir-3170, hsa-mir-4254, hsa-mir-4674, hsa-mir-586, hsa-mir-4511, hsa-mir-4422, hsa-mir-1469,
hsa-mir-296, hsa-mir-500b, hsa-mir-638, hsa-mir-3126, hsa-mir-4748, hsa-mir-4498, hsa-mir-614, hsa-mir-4440, hsa-mir-6754, hsa-mir-6891, hsa-mir-624, hsa-mir-3940, hsa-mir-4263, hsa-mir-664a, hsa-mir-6809, hsa-mir-921, hsa-mir-605, hsa-mir-218-1, hsa-mir-491, hsa-mir-6753, hsa-mir-4786, hsa-mir-4520-2, hsa-mir-1233-1, hsa-mir-6511a-1, hsa-mir-3611,
hsa-mir-6892, hsa-mir-1256, hsa-mir-30b, hsa-mir-1181, hsa-mir-6738, hsa-mir-6741, hsa-mir-6735, hsa-mir-4725, hsa-mir-365a, hsa-mir-3158-2, hsa-mir-17, hsa-mir-10393, hsa-mir-4306, hsa-mir-7153, hsa-mir-941-2, hsa-mir-4796, hsa-mir-484, hsa-mir-3175, hsa-mir-7108, hsa-mir-3939, hsa-mir-339, hsa-mir-4470, hsa-mir-3658, hsa-mir-4803, hsa-mir-429,
hsa-mir-6822, hsa-mir-3688-2, hsa-mir-585, hsa-mir-4738, hsa-mir-195, hsa-mir-421, hsa-mir-6769a, hsa-mir-7848, hsa-mir-6832, hsa-mir-9851, hsa-mir-548d-2, hsa-mir-4646, hsa-mir-12124, hsa-mir-3139, hsa-mir-194-2, hsa-mir-5586, hsa-mir-4771-2, hsa-mir-1252, hsa-mir-1178, hsa-mir-6824, hsa-mir-1302-9, hsa-mir-191, hsa-mir-4530, hsa-mir-6844, hsa-mir-6847,
hsa-mir-7109, hsa-mir-6894, hsa-mir-6762, hsa-mir-3124, hsa-mir-6769b, hsa-mir-4762, hsa-mir-4698, hsa-mir-4758, hsa-mir-6821, hsa-mir-6829, hsa-mir-3155b, hsa-mir-3161, hsa-mir-142, hsa-mir-6772, hsa-mir-9902-2, hsa-mir-4515, hsa-mir-4501, hsa-mir-3180-2, hsa-mir-3648-2, hsa-mir-4521, hsa-mir-1288, hsa-mir-200a, hsa-mir-5572, hsa-mir-3147, hsa-mir-4500,
hsa-mir-4800, hsa-mir-6812, hsa-mir-7152, hsa-mir-4692, hsa-mir-3925, hsa-mir-6766, hsa-mir-6861, hsa-mir-6719, hsa-mir-6843, hsa-mir-6721, hsa-mir-4503, hsa-mir-6801, hsa-mir-634, hsa-mir-3192, hsa-mir-4441, hsa-mir-202, hsa-mir-6882, hsa-mir-1825, hsa-mir-6511b-2, hsa-mir-3677, hsa-mir-1538, hsa-mir-3941, hsa-mir-582, hsa-mir-1204, hsa-mir-6864,
hsa-mir-103a-1, hsa-mir-579, hsa-mir-6845, hsa-mir-9902-1, hsa-mir-4680, hsa-mir-4802, hsa-mir-3145, hsa-mir-3657, hsa-mir-124-2, hsa-mir-4797, hsa-mir-4526, hsa-mir-3125, hsa-mir-937, hsa-mir-548aq, hsa-mir-571, hsa-mir-4724, hsa-mir-1291, hsa-mir-3135a, hsa-mir-5091, hsa-mir-4633, hsa-mir-4676, hsa-mir-153-1, hsa-mir-101-1, hsa-mir-6839, hsa-mir-612,
hsa-mir-629, hsa-mir-149, hsa-mir-206, hsa-mir-6859-1, hsa-mir-6870, hsa-mir-11401, hsa-mir-34b, hsa-mir-1205, hsa-mir-548au, hsa-mir-2116, hsa-mir-1286, hsa-mir-5087, hsa-mir-621, hsa-mir-3180-3, hsa-mir-876, hsa-mir-522, hsa-mir-2467, hsa-mir-4766, hsa-mir-16-2, hsa-mir-1284, hsa-mir-4658, hsa-mir-12135, hsa-mir-6865, hsa-mir-4731, hsa-mir-2682,
hsa-mir-6079, hsa-mir-3180-1, hsa-mir-6084, hsa-mir-99a, hsa-mir-3667, hsa-mir-185, hsa-mir-6795, hsa-mir-4733, hsa-mir-4795, hsa-mir-4671, hsa-mir-4433a, hsa-mir-562, hsa-mir-5571, hsa-mir-6747, hsa-mir-627, hsa-mir-3177, hsa-mir-616, hsa-mir-10396a, hsa-mir-4436b-1, hsa-mir-6733, hsa-mir-12127, hsa-mir-125a, hsa-mir-941-5, hsa-mir-4677, hsa-mir-5088,
hsa-mir-8078, hsa-mir-8067, hsa-mir-6803, hsa-let-7a-3, hsa-mir-6810, hsa-mir-4768, hsa-mir-933, hsa-mir-26b, hsa-mir-6756, hsa-mir-940, hsa-mir-6790, hsa-mir-4506, hsa-mir-3199-2, hsa-mir-4536-1, hsa-mir-3178, hsa-mir-6819, hsa-mir-4720, hsa-mir-6866, hsa-mir-452, hsa-mir-6852, hsa-mir-4751, hsa-mir-1915, hsa-mir-203b, hsa-mir-559, hsa-mir-636,
hsa-mir-26a-2, hsa-mir-10394, hsa-mir-4794, hsa-mir-3197, hsa-mir-3176, hsa-mir-10399, hsa-mir-3678, hsa-mir-6851, hsa-mir-451a, hsa-mir-205, hsa-mir-1224, hsa-mir-643, hsa-mir-5680, hsa-mir-135b, hsa-mir-644a, hsa-mir-10397, hsa-mir-3614, hsa-mir-2909, hsa-mir-6828, hsa-mir-542, hsa-mir-6794, hsa-mir-1200, hsa-mir-4715, hsa-mir-1278, hsa-mir-601,
hsa-mir-6512, hsa-mir-6833, hsa-mir-6760, hsa-mir-6775, hsa-mir-6746, hsa-mir-3908, hsa-mir-6715a, hsa-mir-378a, hsa-mir-150, hsa-mir-7161, hsa-mir-8086, hsa-mir-3133, hsa-mir-3165, hsa-mir-5696, hsa-mir-29c, hsa-mir-4310, hsa-mir-3609, hsa-mir-664b, hsa-mir-4423, hsa-mir-6778, hsa-mir-4685, hsa-mir-4469, hsa-mir-6868, hsa-mir-1229, hsa-mir-30c-1,
hsa-mir-19b-1, hsa-mir-92b, hsa-mir-6855, hsa-mir-141, hsa-mir-500a, hsa-mir-6881, hsa-mir-613, hsa-mir-5000, hsa-mir-450b, hsa-mir-4712, hsa-mir-4522, hsa-mir-1909, hsa-mir-6081, hsa-mir-10400, hsa-mir-490, hsa-mir-3198-1, hsa-mir-4444-1, hsa-mir-5092, hsa-mir-6805, hsa-mir-15a, hsa-mir-139, hsa-mir-550a-3, hsa-mir-6509, hsa-mir-4251, hsa-mir-4632,
hsa-mir-4734, hsa-mir-4639, hsa-mir-10398, hsa-mir-3960, hsa-mir-181c, hsa-mir-326, hsa-mir-6761, hsa-mir-6743, hsa-mir-6862-1, hsa-mir-151a, hsa-mir-4259, hsa-mir-4488, hsa-mir-922, hsa-mir-7976, hsa-mir-12129, hsa-mir-7155, hsa-mir-5192, hsa-mir-3171, hsa-mir-766, hsa-mir-330, hsa-mir-1225, hsa-mir-4424, hsa-mir-9-2, hsa-mir-12122, hsa-mir-1184-1,
hsa-mir-6804, hsa-mir-8066, hsa-mir-20a, hsa-mir-4434, hsa-mir-6802, hsa-mir-1296, hsa-mir-7974, hsa-mir-550a-2, hsa-mir-3136, hsa-mir-4427, hsa-mir-1302-11, hsa-mir-6727, hsa-mir-3620, hsa-mir-642b, hsa-mir-25, hsa-mir-3150a, hsa-mir-4799, hsa-mir-422a, hsa-mir-4477b, hsa-mir-4481, hsa-mir-6717, hsa-mir-6818, hsa-mir-12133, hsa-mir-5588, hsa-mir-941-4,
hsa-mir-4659a, hsa-mir-6867, hsa-mir-3621, hsa-mir-600, hsa-mir-9900, hsa-mir-6884, hsa-mir-6080, hsa-mir-3615, hsa-mir-3655, hsa-mir-3173, hsa-mir-6757, hsa-mir-6823, hsa-mir-6068, hsa-mir-3928, hsa-mir-4525, hsa-mir-9986, hsa-mir-6748, hsa-mir-1294, hsa-mir-4673, hsa-mir-4804, hsa-mir-6075, hsa-mir-3650, hsa-mir-3148, hsa-mir-5692c-2, hsa-mir-6510,
hsa-mir-4315-1, hsa-let-7g, hsa-mir-561, hsa-let-7a-2, hsa-mir-4448, hsa-mir-30e, hsa-mir-765, hsa-mir-7112, hsa-mir-4723, hsa-mir-6792, hsa-mir-6849, hsa-let-7i, hsa-mir-12132, hsa-mir-105-2, hsa-mir-212, hsa-mir-6857, hsa-mir-103a-2, hsa-mir-5093, hsa-mir-3529, hsa-mir-6780b, hsa-mir-144, hsa-mir-6872, hsa-mir-3913-1, hsa-mir-5001, hsa-mir-4637,
hsa-mir-7977, hsa-mir-30d, hsa-mir-5787, hsa-mir-4641, hsa-mir-27b, hsa-mir-1236, hsa-mir-659, hsa-mir-497, hsa-mir-2278, hsa-mir-6516, hsa-mir-6764, hsa-mir-641, hsa-mir-93, hsa-mir-4514, hsa-mir-5700, hsa-mir-548aw, hsa-mir-4760, hsa-mir-769, hsa-mir-8075, hsa-mir-652, hsa-mir-8063, hsa-mir-138-1, hsa-mir-4765, hsa-mir-6514, hsa-mir-6070,
hsa-mir-4485, hsa-mir-6732, hsa-mir-548d-1, hsa-mir-548k, hsa-mir-548e, hsa-mir-3652, hsa-mir-340, hsa-mir-3649, hsa-mir-7111, hsa-mir-3973, hsa-mir-5187, hsa-mir-3166, hsa-mir-2052, hsa-mir-6862-2, hsa-mir-450a-1, hsa-mir-12121, hsa-mir-3196, hsa-mir-548f-2, hsa-mir-28, hsa-mir-620, hsa-mir-555, hsa-mir-7845, hsa-mir-630, hsa-mir-125b-1, hsa-mir-657,
hsa-mir-8055, hsa-mir-31, hsa-mir-6770-3, hsa-mir-4690, hsa-mir-6860, hsa-mir-200b, hsa-mir-1179, hsa-mir-6768, hsa-mir-3917, hsa-mir-3972, hsa-mir-4474, hsa-mir-4301, hsa-mir-3190, hsa-mir-548ap, hsa-mir-1203, hsa-mir-3189, hsa-mir-6826, hsa-mir-5188, hsa-mir-4660, hsa-mir-3936, hsa-mir-591, hsa-mir-3127, hsa-mir-3116-1, hsa-mir-12117, hsa-mir-320b-2,
hsa-mir-4793, hsa-mir-27a, hsa-mir-6890, hsa-mir-148a, hsa-mir-3167, hsa-mir-4489, hsa-mir-4781, hsa-mir-8072, hsa-mir-4726, hsa-mir-4480, hsa-mir-1303, hsa-mir-604, hsa-mir-6734, hsa-mir-6835, hsa-mir-532, hsa-mir-203a, hsa-mir-675, hsa-mir-6737, hsa-mir-21, hsa-mir-4529, hsa-mir-6501, hsa-mir-6499, hsa-mir-335, hsa-mir-548al, hsa-mir-4691,
hsa-mir-15b, hsa-mir-1267, hsa-mir-423, hsa-mir-5697, hsa-mir-6728, hsa-mir-29b-2, hsa-mir-33a, hsa-mir-4668, hsa-mir-6815, hsa-mir-34a, hsa-mir-7844, hsa-mir-4761, hsa-mir-24-2, hsa-mir-128-1, hsa-mir-548u, hsa-mir-1302-5, hsa-mir-26a-1, hsa-mir-4696, hsa-mir-7150, hsa-mir-3666, hsa-mir-449b, hsa-mir-6807, hsa-mir-6745, hsa-mir-6787, hsa-let-7f-2,
hsa-mir-6883, hsa-mir-6755, hsa-mir-378j, hsa-mir-4655, hsa-mir-4798, hsa-mir-483, hsa-mir-592, hsa-mir-564, hsa-mir-6895, hsa-mir-3618, hsa-mir-4729, hsa-mir-1843, hsa-mir-4534, hsa-mir-4667, hsa-mir-1265, hsa-mir-4750, hsa-mir-943, hsa-mir-100, hsa-mir-5585, hsa-mir-2277, hsa-mir-4256, hsa-mir-6783, hsa-mir-548aa-2, hsa-mir-32, hsa-mir-7106,
hsa-mir-6816, hsa-mir-10523, hsa-mir-3665, hsa-mir-1908, hsa-mir-137, hsa-mir-4482, hsa-mir-4421, hsa-mir-4701, hsa-mir-1183, hsa-mir-3138, hsa-mir-5194, hsa-mir-6740, hsa-mir-4326, hsa-mir-365b, hsa-mir-18a, hsa-mir-3610, hsa-mir-637, hsa-mir-22, hsa-mir-4764, hsa-mir-4258, hsa-mir-224, hsa-mir-4449, hsa-mir-6776, hsa-mir-3613, hsa-mir-218-2,
hsa-mir-1255a, hsa-mir-6730, hsa-mir-548f-1, hsa-mir-548y, hsa-mir-648, hsa-mir-449a, hsa-mir-550a-1, hsa-mir-186, hsa-mir-132, hsa-mir-6770-1, hsa-mir-4774, hsa-mir-3691, hsa-mir-6529, hsa-mir-6777, hsa-mir-5695, hsa-mir-6515, hsa-mir-4277, hsa-mir-580, hsa-mir-33b, hsa-mir-181b-2, hsa-mir-10526, hsa-mir-338, hsa-mir-8089, hsa-mir-181a-2, hsa-mir-4653,
hsa-mir-4323, hsa-mir-6736, hsa-mir-3137, hsa-mir-10392, hsa-mir-7846, hsa-mir-95, hsa-mir-548a-3, hsa-mir-3157, hsa-mir-4426, hsa-mir-4657, hsa-mir-6806, hsa-mir-7110, hsa-mir-4714, hsa-mir-6885, hsa-mir-4709, hsa-mir-4504, hsa-mir-34c, hsa-mir-4638, hsa-mir-130b, hsa-mir-19a, hsa-mir-1227, hsa-mir-106b, hsa-mir-4722, hsa-mir-6124, hsa-mir-3680-2,
hsa-mir-361, hsa-mir-1292, hsa-mir-935, hsa-mir-548b, hsa-mir-4665, hsa-mir-3159, hsa-mir-501, hsa-mir-6774, hsa-mir-4634, hsa-mir-877
